Organism: Bos taurus
Source: Gene Ontology annotations
Aspect: biological process
Evidence codes: IEA electronic annotation

Genes annotated directly (1):
- ATP1B3 (ATPase Na+/K+ transporting subunit beta 3): involved in, IEA

GO term: positive regulation of potassium ion import across plasma membrane
Any process that activates or increases the frequency, rate or extent of potassium ion import across the plasma membrane.
Identifier: GO:1903288
Synonyms: positive regulation of potassium import; positive regulation of potassium ion uptake; up regulation of potassium import; up regulation of potassium ion import; up regulation of potassium ion uptake; up-regulation of potassium import
Parent terms: is a positive regulation of potassium ion transmembrane transport; is a regulation of potassium ion import
Regulates: positively regulates potassium ion import across plasma membrane
